Organism: Homo sapiens
Source: Harmonizome dataset dbGAP Gene-Trait Associations
Set type: trait
Association: gene-trait associations curated from genetic association studies
Measurement: genetic association by data aggregation from genome-wide association and other genetic association studies

Genes (18):
ANK2, SAMSN1, DLGAP1, LRP8, FAM234B, BPHL, LIG4, TRDMT1, GRIK2, MACROD2, PTPRK, FER, MYO5A, PNLIPRP3, PRKG1, PLD5, TPST1, PIEZO2

Gene set: Urinalysis
disease cluster belonging to disease group renal (Genetic Association Database)
